miR-451 (seed AACCGUU)
Homo sapiens, TargetScanHuman 8.0

Members: hsa-miR-451a AAACCGUUACCAUUACUGAGUU

Method: default predictions from seed matches in 3' UTRs; a lower score predicts stronger repression

Cumulative weighted context++ score -0.4 or lower (5):
- ATF2 (activating transcription factor 2)
- MIF (macrophage migration inhibitory factor)
- OSR1 (odd-skipped related transcription factor 1)
- PSMB8 (proteasome 20S subunit beta 8)
- TSC1 (TSC complex subunit 1)

Score from -0.4 to -0.2 (13):
PRICKLE2, TBX1, SAMD4B, VAPA, YWHAZ, EMSY, S1PR2, PMM2, DKFZP779J2370, CDKN2D, GK, AEBP2, MEF2D

Score weaker than -0.2, or not scored (11):
BTBD9, CAB39, DBNL, FBXO33, GATAD2B, PRR12, PSMD11, SZRD1, TRIM66, TTN, VPS18
